# Delta Cells

Organism: Homo sapiens
Source: Enrichr library PanglaoDB Augmented 2021
Set type: marker genes of a cell type
Resource: https://panglaodb.se/

Genes (131):
ABCC8, ACTL6B, ADCYAP1, ADGRA1, AGT, ASIC2, ASTN1, ASXL3, ATP1B1, BAIAP3, BCHE, BHLHE41, C2orf72, CADPS, CASR, CBLN1, CDH22, CELF3, CFC1, CHGA, CHGB, CNTN1, CNTN4, CPE, CPLX2,
CSRNP3, DACT2, DUSP26, EDN3, EHF, ELAVL4, ETV1, FAM13C, FAM149A, FFAR4, FRZB, FXYD2, GABRB3, GABRG2, GAD2, GCG, GHSR, GJB1, GPC5-AS1, GRIA2, GRIA3, HHEX, HMGCLL1, IAPP, IGSF21,
INS, INSM1, ISL1, KALRN, KCNB2, KCNIP1, KCNK16, KCNT2, KRT222, LCORL, LEPR, LRRTM1, LY6H, MAOB, MAP6, MAPK10, MAPK4, MS4A8, NFASC, NOL4, NPTX2, NRXN1, PAX4, PCDH17, PCSK1,
PCSK2, PCSK9, PDX1, PHYHIPL, PLEKHA6, PLPPR1, PLPPR4, POU3F1, PPARGC1A, PPP1R1A, PRG4, PROX1, PTPRD, PTPRT, RAB3C, RAPGEF4, RBP1, RBP4, RCAN2, RESP18, RFX6, RGS7BP, RIMBP2, RXRG, SCG2,
SCGN, SEMA6D, SHC2, SHISA6, SLC17A6, SLC6A1, SNAP25, SNAP91, SORBS1, SORBS2, SOWAHA, SPARCL1, SST, SSTR1, ST8SIA3, STMN2, SYT13, SYT4, SYT7, TCEAL5, TMEM179, TMEM196, TOX3, TRIM2, TSPAN7,
TTR, UCP2, UNC5B, UNC5D, USH1C, VSTM2A
